retrosplenial region
Homo sapiens, Harmonizome dataset TISSUES Text-mining Tissue Protein Expression Evidence Scores

The retrosplenial region is a brain area and part of the cingulate cortex. It is defined by Brodmann area 29 and the Brodmann area 26. (BRENDA Tissue and Enzyme Source Ontology, BTO_0003977)

Set type: tissue
Association: protein-tissue associations from automated text-mining of biomedical literature
Measurement: association by text-mining

Genes (82):
- FOS (Fos proto-oncogene, AP-1 transcription factor subunit)
- HSPA4 (heat shock protein family A (Hsp70) member 4)
- ZNF24 (zinc finger protein 24)
- SERINC5 (serine incorporator 5)
- PVALB (parvalbumin)
- SLC17A7 (solute carrier family 17 member 7)
- COX6B1 (cytochrome c oxidase subunit 6B1)
- SLC17A6 (solute carrier family 17 member 6)
- CA4 (carbonic anhydrase 4)
- CHAT (choline O-acetyltransferase)
- AGXT2 (alanine--glyoxylate aminotransferase 2)
- COX6A1 (cytochrome c oxidase subunit 6A1)
- AVPR1A (arginine vasopressin receptor 1A)
- GRM2 (glutamate metabotropic receptor 2)
- ACHE (acetylcholinesterase (Yt blood group))
- HTR1A (5-hydroxytryptamine receptor 1A)
- ARC (activity regulated cytoskeleton associated protein)
- NTS (neurotensin)
- CALB2 (calbindin 2)
- AMTN (amelotin)
- BDNF (brain derived neurotrophic factor)
- SMUG1 (single-strand-selective monofunctional uracil-DNA glycosylase 1)
- CHRNA4 (cholinergic receptor nicotinic alpha 4 subunit)
- NRGN (neurogranin)
- CALB1 (calbindin 1)
- DCX (doublecortin)
- CASP3 (caspase 3)
- ELAVL4 (ELAV like RNA binding protein 4)
- GSX2 (GS homeobox 2)
- EGR4 (early growth response 4)
- TMEM245 (transmembrane protein 245)
- NOTO (notochord homeobox)
- TAMALIN (trafficking regulator and scaffold protein tamalin)
- MAP2 (microtubule associated protein 2)
- CFD (complement factor D)
- SST (somatostatin)
- CHRM1 (cholinergic receptor muscarinic 1)
- ALDOC (aldolase, fructose-bisphosphate C)
- ELAVL2 (ELAV like RNA binding protein 2)
- CA3 (carbonic anhydrase 3)
- KLHL2 (kelch like family member 2)
- SATB2 (SATB homeobox 2)
- NPS (neuropeptide S)
- EGR1 (early growth response 1)
- GRIN2B (glutamate ionotropic receptor NMDA type subunit 2B)
- DLX1 (distal-less homeobox 1)
- FOSB (FosB proto-oncogene, AP-1 transcription factor subunit)
- TFCP2 (transcription factor CP2)
- NR1I2 (nuclear receptor subfamily 1 group I member 2)
- PPP1R9B (protein phosphatase 1 regulatory subunit 9B)
- CHRM2 (cholinergic receptor muscarinic 2)
- COX5A (cytochrome c oxidase subunit 5A)
- ACD (ACD shelterin complex subunit and telomerase recruitment factor)
- BCL11B (BCL11 transcription factor B)
- KCNAB2 (potassium voltage-gated channel subfamily A regulatory beta subunit 2)
- NAA10 (N-alpha-acetyltransferase 10, NatA catalytic subunit)
- NEFL (neurofilament light chain)
- APP (amyloid beta precursor protein)
- SDF4 (stromal cell derived factor 4)
- SLC17A8 (solute carrier family 17 member 8)
- OPA1 (OPA1 mitochondrial dynamin like GTPase)
- EGR3 (early growth response 3)
- GRM7 (glutamate metabotropic receptor 7)
- FOXP1 (forkhead box P1)
- GRIN2C (glutamate ionotropic receptor NMDA type subunit 2C)
- EGR2 (early growth response 2)
- NGF (nerve growth factor)
- CREB1 (cAMP responsive element binding protein 1)
- ATF2 (activating transcription factor 2)
- HOMER1 (homer scaffold protein 1)
- GRM4 (glutamate metabotropic receptor 4)
- NPY (neuropeptide Y)
- PRSS21 (serine protease 21)
- KCNA4 (potassium voltage-gated channel subfamily A member 4)
- GFAP (glial fibrillary acidic protein)
- NTF3 (neurotrophin 3)
- MAP1B (microtubule associated protein 1B)
- TPI1 (triosephosphate isomerase 1)
- JUN (Jun proto-oncogene, AP-1 transcription factor subunit)
- KCNA1 (potassium voltage-gated channel subfamily A member 1)
- ELAVL3 (ELAV like RNA binding protein 3)
- FMR1 (fragile X messenger ribonucleoprotein 1)
